Relations of Homo sapiens RDH16 in curated interaction databases, through Pathway Commons

RDH16 interacts with RNF123 (BioGRID) [PMID 29676528].